microRNA set: TBP
Species: Homo sapiens
Database: miEAA, NPInter mature

microRNAs (27):
- hsa-miR-148a-3p
- hsa-miR-148b-3p
- hsa-miR-152-3p
- hsa-miR-15a-3p
- hsa-miR-15b-3p
- hsa-miR-16-1-3p
- hsa-miR-195-3p
- hsa-miR-21-3p
- hsa-miR-221-3p
- hsa-miR-222-3p
- hsa-miR-27a-3p
- hsa-miR-27b-3p
- hsa-miR-29a-3p
- hsa-miR-3163
- hsa-miR-362-3p
- hsa-miR-365a-3p
- hsa-miR-424-3p
- hsa-miR-4269
- hsa-miR-4273
- hsa-miR-495-3p
- hsa-miR-497-3p
- hsa-miR-548m
- hsa-miR-596
- hsa-miR-600
- hsa-miR-615-3p
- hsa-miR-6838-5p
- hsa-miR-885-3p
